PMC9196909-Table1.XLSX-DOWN High aSyn Neuron Vs ESC-Gene
Homo sapiens, Enrichr library Rummagene signatures

Study: PMC9196909
Set type: gene sets mined from supplementary tables of open-access papers
Resource: https://rummagene.com/

Labelled down (1385):
AASS, AATF, ABCC1, ABCE1, ABCF1, ABHD12B, ABLIM1, ABRACL, ACAA2, ACOT11, ACOT13, ACOT9, ACOXL, ACTA1, ACTC1, ACTG2, ACTN1, ACTN3, ACTN4, ADAM19, ADAMTS12, ADAMTS19, ADAMTS20, ADAMTS4, ADAMTS8,
ADAT2, ADCY2, ADM, ADM2, AEN, AFF1, AFP, AGPAT2, AIMP2, AK4, AK4P3, AKAP1, AKAP12, AKR1C1, AKR1C2, AKR1C3, AKR1C4, ALCAM, ALDH1B1, ALDOA, ALG2, ALG3, ALPL, ALYREF, AMD1,
ANAPC1, ANKRD33B, ANXA11, ANXA2, ANXA2P2, ANXA3, ANXA5, ANXA7, AP1M2, APELA, APOC1, APOE, APOL1, APOL2, APRT, ARF6, ARFGEF3, ARHGAP1, ARHGAP18, ARHGAP22, ARHGAP23, ARHGAP26, ARHGAP45, ARHGAP8, ARHGEF10,
ARID3A, ARID3B, ARPC1B, ASS1, ATF7IP2, ATIC, ATL3, ATP1A1, ATP5MC1, ATP8B1, AUNIP, AURKA, AURKAIP1, AURKB, AXL, B3GNT2, B3GNT7, B4GALT1, BACE2, BAG4, BAIAP2L1, BAK1, BAX, BCAP31, BCAT1,
BCCIP, BCL2L12, BDNF, BID, BIRC5, BLM, BNC2, BOLA3, BRCA2, BRIX1, BST2, BUB1, BUB1B, BUB3, C1GALT1, C1QBP, CABLES1, CALCA, CALD1, CALN1, CALR, CALU, CAMKMT, CAPG, CAPN12,
CAPRIN2, CARD11, CARM1, CARMIL1, CASP8, CATSPERB, CAV1, CAVIN1, CAVIN3, CBLC, CCDC137, CCDC141, CCDC150, CCDC51, CCDC69, CCDC80, CCDC86, CCHCR1, CCKBR, CCL26, CCNA2, CCNB1, CCNE1, CCNF, CCT4,
CCT5, CCT6A, CD109, CD24, CD2AP, CD320, CD74, CD9, CDC123, CDC20, CDC37, CDC6, CDCA2, CDCA5, CDCA7, CDCA7L, CDCP1, CDH1, CDH3, CDK18, CDK7, CDR2L, CDS1, CEBPZ, CEBPZOS,
CECR2, CENPP, CENPQ, CENPU, CENPW, CER1, CERS2, CFAP20DC, CGN, CGNL1, CHAF1A, CHCHD10, CHCHD4, CHEK2, CHID1, CHML, CHODL, CHPF, CHRM3, CHRNA5, CHST9, CHSY1, CKS1B, CLDN10, CLDN4,
CLDN6, CLEC3B, CLMP, CLSPN, CLYBL, CMBL, CMSS1, CMTM6, CMTM7, CMTM8, CNDP2, CNIH4, CNMD, CNN2, CNPY3, COA4, COA7, COBL, COL14A1, COL18A1, COL1A1, COL1A2, COL23A1, COL25A1, COL26A1,
COL8A1, COL9A3, COLGALT1, CORO2A, COX7C, CPNE8, CPVL, CPXM2, CPZ, CRABP1, CSE1L, CSMD2, CSNK1G2, CTNNA3, CTSC, CTSL, CTSV, CTTN, CUZD1, CYB561, CYB5A, CYB5R2, CYBA, CYBRD1, CYCS,
CYP26A1, CYP2S1, CYP51A1, CYYR1, DARS1, DAXX, DAZ1, DAZ2, DAZ3, DAZ4, DAZAP1, DAZL, DBF4, DBI, DBNDD1, DCAF13, DCP2, DCUN1D5, DDI2, DDIAS, DDT, DDTL, DDX18, DDX21, DDX27,
DDX46, DDX54, DENR, DEPDC1, DFFA, DHCR24, DHCR7, DHFR, DHFR2, DHRS3, DHX37, DIAPH1, DIAPH2, DIAPH3, DIPK1A, DKC1, DLEU7, DLGAP5, DMKN, DNA2, DNAAF5, DNAJC3, DNASE2, DNLZ, DNMT1,
DNMT3B, DNTTIP2, DOCK5, DOCK9, DPH2, DPH5, DPPA4, DRC11, DSC2, DSCC1, DSG2, DSP, DTX2, DTX3L, DUSP6, EBNA1BP2, EBP, EBPL, ECE1, ECI2, EDA, EDNRA, EEF1B2, EEF2K, EGFL7,
EGLN3, EHD4, EIF2AK4, EIF2S2, EIF2S3, EIF2S3B, EIF3A, EIF3B, EIF3I, EIF3J, EIF4A3, EIF4EBP1, EIF4G1, EIF5A, EIF5AL1, EIF5B, ELAC2, ELK3, EMB, EMG1, ENO1, ENPP1, ENTREP2, EOGT, EPCAM,
EPHA1, EPHB4, EPHX1, EPHX3, EPPK1, EPS8L2, ERBB2, ERCC1, ERCC2, ERG, ERICH2, ERP29, ESCO1, ESF1, ESRP1, ETF1, ETS1, ETS2, ETV1, ETV4, EVC2, EXOSC1, EXOSC5, EXPH5, EZR,
F11R, FABP5, FABP5P3, FAH, FAM111A, FAM124A, FAM162A, FAM169A, FAM222B, FANCD2, FANCD2OS, FANCI, FANCL, FAR2, FARSA, FASTKD4, FAU, FBL, FBLIM1, FBLN1, FBXO27, FBXO5, FGD4, FGD5, FGF19,
FGF2, FGFR4, FHIP1A, FHOD1, FILIP1L, FKBP4, FKBP5, FLNA, FLT1, FLT4, FNDC3B, FOXD3, FOXH1, FOXM1, FOXN3, FOXO1, FOXRED2, FRAS1, FRAT2, FTSJ3, FUCA2, FUOM, FXYD5, FZD5, FZD7,
G3BP1, G6PC3, GABRA5, GADD45GIP1, GAL, GALNT17, GALNT3, GALNT6, GALNT7, GAR1, GART, GATAD2A, GCLM, GCNT4, GFPT2, GINS1, GINS4, GJA1, GJC1, GLB1L3, GLT8D2, GMDS, GMNN, GMPPA, GNG12,
GNGT1, GNL2, GNL3, GNL3L, GNPNAT1, GOLPH3L, GOT2, GPATCH4, GPC3, GPC4, GPD2, GPR160, GPR176, GPR3, GPS2, GPX3, GPX8, GRAMD2B, GRB7, GRHL2, GRID2, GRN, GRTP1, GRWD1, GSTO1,
GSTP1, GTF2E1, GTF3A, GTPBP4, GUCA1A, GUCA1ANB-GUCA1A, GULP1, GXYLT2, H1-3, H2AC12, H2AJ, HAPLN3, HAS2, HAS3, HCCS, HEATR1, HEBP2, HELLS, HK2, HLA-DOA, HMBS, HMCN1, HMCN2, HMGA1, HMGN5,
HMMR, HMOX1, HNRNPAB, HNRNPF, HOMER1, HOOK1, HPN, HPS1, HRH2, HS3ST3A1, HS3ST5, HSD17B12, HSP90AB1, HSP90AB3P, HSP90B1, HSP90B2P, HSPA4, HSPA5, HSPA8, HSPA9, HSPD1, HSPG2, HTATIP2, HTR7, HYCC1,
HYOU1, HYPK, IARS1, ICA1, ICMT, ID3, IDO1, IER3, IFITM1, IFITM2, IFITM3, IFNLR1, IFRD2, IGF2BP1, IGFBP4, IGSF21, IL17RD, IL27RA, IL4R, IMP4, IMPA2, INF2, IPO5, IQGAP1, IQSEC2,
IRAK1, ISG20L2, ISOC2, ITGA1, ITGB5, ITM2A, ITM2C, ITPA, ITPR2, ITPR3, ITPRIPL1, JADE1, JADE2, JAK3, JARID2, JPH1, JSRP1, KAT14, KCND2, KCNG3, KCNK1, KCNK5, KCNK6, KCNN2, KCNS3,
KCTD8, KDF1, KDM2B, KDR, KHDC1, KHDC1L, KHSRP, KIAA0040, KIAA0825, KIF18B, KIF1C, KIF20A, KIF20B, KIF4A, KIF4B, KLC3, KLHDC7A, KLHL4, KLRG2, KNOP1, KPNB1, KRT18, KRT19, KRT8, KRTCAP3,
L1TD1, LAD1, LAGE3, LAMA2, LAMC1, LAMC2, LAMC3, LAMP1, LAPTM4A, LAPTM4B, LARGE1, LARGE2, LARP1, LCK, LCTL, LDHA, LDLRAP1, LEFTY1, LGALS3BP, LHFPL2, LHPP, LHX4, LIAS, LIN28A, LITAF,
LLGL2, LMAN2, LMCD1, LPAR3, LPCAT1, LPL, LRAT, LRBA, LRPAP1, LRRC8A, LSG1, LSM3, LSR, LY6E, LYAR, LYN, M6PR, MACC1, MAGOHB, MAGT1, MAK16, MAL2, MAMDC2, MAN2A1, MAP2K1,
MAP3K5, MAP7, MAP7D3, MARVELD2, MARVELD3, MATN1, MB21D2, MBOAT7, MBP, MCM10, MCM3, MCM4, MCM5, MCM6, MCU, MDH1, MDN1, ME1, MELK, MESD, MET, METTL5, METTL8, MFGE8, MFHAS1,
MGME1, MGMT, MGST1, MID1IP1, MIF, MIMS1, MIS18A, MIS18BP1, MIX23, MLEC, MMACHC, MME, MMP2, MRPL11, MRPL14, MRPL16, MRPL17, MRPL2, MRPL20, MRPL28, MRPL3, MRPL32, MRPL37, MRPL4, MRPL45,
MRPL52, MRPS15, MRPS17, MRPS27, MRPS30, MRPS34, MRPS7, MRS2, MRTO4, MSH2, MT-ATP6, MT-ATP8, MT-CO2, MT-CO3, MT-CYB, MT-ND2, MT-ND4, MT-ND4L, MT-ND5, MT-ND6, MTA3, MTARC1, MTERF1, MTHFD1, MTHFD1L,
MTHFD2, MTHFS, MUC3A, MUC3B, MYADM, MYBBP1A, MYBL2, MYH9, MYL12A, MYL12B, MYL9, MYLK, MYO19, MYO1C, MYO5C, MYOCD, MYOF, N4BP3, NAA15, NAA50, NACC1, NANOG, NANOGP1, NANOGP8, NAV2,
NCAPD2, NCLN, NDC1, NDUFB9, NECTIN2, NEK8, NFE2L3, NFKBIB, NGF, NIBAN1, NID1, NIFK, NIP7, NKX3-1, NLGN4X, NLGN4Y, NLN, NME1-NME2, NME2, NME2P1, NMRAL1, NMRK2, NOC2L, NOC3L, NOCT,
NOL11, NOLC1, NOP10, NOP16, NOP56, NOP58, NOPCHAP1, NPFFR2, NPM1, NQO1, NR2F6, NR5A2, NR6A1, NRP2, NSD1, NSUN5, NSUN5P2, NSUN7, NT5DC1, NT5DC3, NUCLEOLIN, NUDC, NUDT15, NUP155, NUP43,
NUP50, NUS1, OCIAD2, OCLN, OGFOD1, OLFML3, ORC6, OSBPL10, OSBPL3, OSCAR, OSTF1, OTUD4, OVOL2, PA2G4, PABPC1, PABPC3, PAICS, PAK1IP1, PALD1, PALM2AKAP2, PAMR1, PAPSS2, PARD6B, PARP14, PATJ,
PAWR, PCDH1, PCK2, PCNX2, PCOLCE, PCOLCE2, PDCD11, PDF, PDGFA, PDHB, PDIA3, PDIA4, PDIA5, PDIA6, PDK1, PDLIM1, PDPN, PELP1, PERP, PFAS, PFN1, PGAM1, PGAM4, PGAM5, PHACTR2,
PHB1, PHB2, PHC1, PHF5A, PHGDH, PIEZO2, PIF1, PILRB, PIM2, PIMREG, PIP4K2A, PKP2, PKP4, PLAAT3, PLCB3, PLD5, PLEKHG6, PLOD1, PLOD3, PLPP2, PLS1, PLS3, PLSCR1, PLXDC2, PMAIP1,
PMEL, PNO1, PNP, PNPLA3, PNPLA6, PODXL, POGLUT3, POLE2, POLQ, POLR1B, POLR1F, POLR1G, POLR3G, POLR3K, POMP, POU5F1, POU5F1B, PPAN, PPAN-P2RY11, PPARGC1B, PPAT, PPIB, PPIC, PPM1G, PPM1H,
PPP1R16B, PPP1R3B, PPRC1, PPT1, PRDM14, PRDX1, PRDX3, PRDX4, PRDX6, PRELID1, PRIM2, PRKAR1B, PRKCH, PRKCQ, PRKCSH, PROCR, PRPS2, PRR11, PRSS8, PRXL2C, PSAT1, PSIP1, PSMA5, PSMB1, PSMB4,
PSMB8, PSMD1, PSMD11, PSMD12, PSMD5, PSMD7, PSME3, PSMG1, PTBP1, PTBP3, PTER, PTGES2, PTGES3, PTGR1, PTMA, PTN, PTPMT1, PTPN14, PTPRF, PTPRG, PTRH2, PUM3, PUS1, PUS7, PXN,
PYCARD, PYCR1, PYGO2, PYM1, QPCTL, QPRT, QSOX1, QTRT2, RAB11FIP1, RAB17, RAB34, RAB3B, RABGGTB, RAC3, RAD51AP1, RAN, RANBP1, RANGAP1, RAP1GAP2, RAPGEF5, RARG, RARRES2, RASGRF2, RASGRP2, RASL11B,
RASSF3, RBBP8, RBM47, RBMS1, RBPMS, RBPMS2, RCC1, RCC2, RCL1, REXO2, RFC2, RFLNB, RFWD3, RGL3, RHOH, RIOK1, RIOX1, RIOX2, RNF144B, RNF167, ROR1, RPF2, RPL10A, RPL12, RPL22L1,
RPL23A, RPL24, RPL27, RPL27A, RPL35A, RPL36A, RPL36AL, RPL37, RPL38, RPL39L, RPLP1, RPLP2, RPN1, RPN2, RPS16, RPS20, RPS21, RPS24, RPS26, RPS26P11, RPS29, RPS6, RPS7, RPSA, RPSA2,
RRAS2, RRBP1, RREB1, RRP15, RRP7A, RRP7BP, RUVBL2, RYR1, RYR2, S100A10, S100A11, SAE1, SALL4, SAMD12, SAPCD2, SAR1A, SAV1, SBSPON, SC5D, SCARB1, SCD, SCGB3A2, SCLY, SCNN1A, SCO1,
SCPEP1, SDAD1, SDC1, SDC4, SDF2L1, SEC23IP, SEC24D, SEL1L3, SEMA6A, SEPHS1, SERBP1, SERINC5, SERPINB9, SERPINE1, SERPINH1, SET, SETSIP, SF3A3, SFRP2, SGO1, SGO2, SH2D4A, SH3D19, SHCBP1, SHFL,
SHISA9, SHMT1, SHMT2, SINHCAF, SIPA1L3, SIX4, SIX6, SKA3, SKIL, SLC15A1, SLC16A1, SLC16A10, SLC16A12, SLC16A5, SLC19A1, SLC1A1, SLC1A5, SLC20A1, SLC24A2, SLC25A10, SLC25A21, SLC25A39, SLC25A5, SLC29A1, SLC2A1,
SLC2A14, SLC2A3, SLC31A1, SLC33A2, SLC35D4, SLC35F2, SLC38A2, SLC38A5, SLC39A1, SLC39A11, SLC39A14, SLC3A2, SLC44A1, SLC50A1, SLC5A6, SLC6A6, SLC7A1, SLC7A11, SLC7A3, SLC7A5, SLC7A8, SLC9C1, SLCO4A1, SLFN12, SLFN12L,
SLIRP, SMAD7, SMARCD2, SMCO4, SMOC2, SMPDL3B, SMS, SNRNP40, SNRPA, SNRPB, SNRPD1, SNRPG, SNRPGP15, SNTB1, SNTG2, SNX5, SNX8, SOCS1, SOCS2, SORL1, SOX13, SP110, SPAG5, SPATS2L, SPC24,
SPCS3, SPDL1, SPIB, SPINT1, SPOCK3, SPP1, SPRY1, SPRY4, SRBD1, SRD5A3, SRP19, SRPRB, SRRM1, SS18L2, SSB, SSBP1, SSC4D, SSR3, ST14, ST6GAL1, STAC, STARD7, STAT6, STC1, STC2,
STEAP1, STEAP1B, STEAP3, STIL, STOM, STT3A, STX3, STYX, SUCLG2, SUPT16H, SURF2, SURF4, SWAP70, SYNGR2, SYNJ2, SYNPO2, SYPL1, TACC3, TAF1D, TAF4B, TAFA4, TAGLN, TAGLN2, TAP2, TAPBP,
TARS1, TBC1D4, TC2N, TCF7L1, TCN2, TCOF1, TDRP, TEAD2, TEAD4, TEC, TEK, TENT5B, TERF1, TERT, TESMIN, TFPI, TGFBR2, TGIF1, THBS1, THOC3, THRAP3, THY1, TIMCC, TIMM13, TIMM23,
TIMM23B, TIMM44, TIMM50, TIMM8A, TIMP4, TJP2, TK1, TKT, TLCD1, TLN2, TMA16, TMBIM1, TMC6, TMED2, TMEM120B, TMEM126B, TMEM132D, TMEM26, TMEM63A, TMEM97, TMTC3, TNFAIP2, TNFAIP8, TNFRSF10A, TNFRSF10B,
TNFRSF10C, TNFRSF10D, TNFRSF12A, TNFRSF13C, TNFRSF21, TNFRSF8, TNIP2, TNNI3, TNNT1, TOMM40, TOMM7, TOR1A, TP53, TPCN1, TPI1, TPM1, TPM2, TPM3, TPM4, TPO, TPP2, TPST2, TPX2, TRAF2, TRAF5,
TRAM2, TRAP1, TREX2, TRIM14, TRIM34, TRIM56, TRIM71, TRIML2, TRIP10, TRIP13, TRIP6, TRMT1, TRNP1, TRPM3, TRPM6, TSLIG3A, TSR1, TTI2, TTLL12, TUBA1C, TUBA4A, TUBB6, TUFM, TXLNG, TXN,
TXNDC17, TXNDC5, TYW3, UACA, UBE2C, UBE2E2, UBE2K, UBE3D, UCK2, UGP2, UGT3A1, UGT3A2, UGT8, UMPS, UNC5B, UNC5D, UNC93B1, UNG, UQCC3, UQCRH, UQCRHL, URB1, URB2, USO1, USP10,
USP2, USP44, USP53, UST, UTP11, UTP14A, UTP14C, UTP15, UTP18, UTP20, UTP4, VAMP8, VANGL1, VASH2, VASP, VAV3, VCL, VDAC1, VRK2, VRTN, VSIG10, VSNL1, VWA1, VWDE, WDHD1,
WDR12, WDR4, WDR43, WDR75, WDR89, WFDC2, WFDC3, WWC2, XBP1, XPO1, XPOT, XRCC2, XTBD1, YARS1, YBX3, YES1, ZBTB3, ZC3HAV1, ZDHHC12, ZFP36L2, ZIC2, ZIC3, ZIC5, ZMAT4, ZMPSTE24,
ZMYM1, ZMYND8, ZNF398, ZNF429, ZNF483, ZNRD2, ZNRF3, ZSCAN10, ZWINT, ZYX
